Gene list: PMC3013804__F3
Species: Homo sapiens
Database: Harmonizome dataset PFOCR Pathway Figure Associations 2023
Description: Case study of the discovered phosphorylation networks associated with insulin signaling pathway (Pathway Figure Optical Character Recognition, )
Study: PMC3013804
Link: https://pfocr.wikipathways.org/figures/PMC3013804__F3.html
Set type: pathway

Genes (30):
- GAB1 (GRB2 associated binding protein 1)
- ELK1 (ETS transcription factor ELK1)
- SHC1 (SHC adaptor protein 1)
- PAK1 (p21 (RAC1) activated kinase 1)
- JUN (Jun proto-oncogene, AP-1 transcription factor subunit)
- GAB2 (GRB2 associated binding protein 2)
- MAP3K3 (mitogen-activated protein kinase kinase kinase 3)
- EGF (epidermal growth factor)
- JAK1 (Janus kinase 1)
- GCK (glucokinase)
- MYC (MYC proto-oncogene, bHLH transcription factor)
- RAF1 (Raf-1 proto-oncogene, serine/threonine kinase)
- MAP2K7 (mitogen-activated protein kinase kinase 7)
- MAPK14 (mitogen-activated protein kinase 14)
- IGF1R (insulin like growth factor 1 receptor)
- MAPK8 (mitogen-activated protein kinase 8)
- MET (MET proto-oncogene, receptor tyrosine kinase)
- ERBB2 (erb-b2 receptor tyrosine kinase 2)
- RAC1 (Rac family small GTPase 1)
- IRS1 (insulin receptor substrate 1)
- SOS1 (SOS Ras/Rac guanine nucleotide exchange factor 1)
- BAD (BCL2 associated agonist of cell death)
- INSR (insulin receptor)
- MAPK7 (mitogen-activated protein kinase 7)
- MAP3K1 (mitogen-activated protein kinase kinase kinase 1)
- ZAP70 (zeta chain of T cell receptor associated protein kinase 70)
- TP53 (tumor protein p53)
- AKT1 (AKT serine/threonine kinase 1)
- CDC42 (cell division cycle 42)
- GRB2 (growth factor receptor bound protein 2)
